Disease: spondylocarpotarsal synostosis syndrome
Species: Rattus norvegicus
Database: Rat Genome Database disease ontology annotations
Description: A bone development disease that is characterized by postnatal progressive vertebral fusions frequently manifesting as block vertebrae, contributing to an undersized trunk and a disproportionate short stature, scoliosis, lordosis, carpal and tarsal synostosis, with club feet and a mild facial dysmorphism, and that has material basis in autosomal recessive inheritance of homozygous or compound heterozygous mutation in the filamin B (FLNB) gene on chromosome 3p14.3.
Identifier: DOID:0090116
Synonyms: congenital scoliosis with unilateral unsegmented bar; congenital synspondylism; SCT; SCT syndrome; spondylocarpotarsal syndrome; spondylocarpotarsal synostosis
Parent terms: is a autosomal recessive disease; is a scoliosis; is a synostosis; is a syndrome; is a Multiple Abnormalities
Evidence codes: ISO sequence orthology; ISS sequence or structural similarity

Genes annotated directly (2):
- Flnb (filamin B): ISO from OMIM; ISO from CTD PMID:14991055; ISO from ClinVar PMID:14991055; 2 more
- Myh3 (myosin heavy chain 3): ISO from ClinVar PMID:17576681
